presynaptic component localization variant WBPhenotype:0000847
Caenorhabditis elegans, WormEnrichr library Phenotypes WormBase 2018

Set type: genes associated with a phenotype

Genes (16):
apa-2 dbl-1 goa-1 hbl-1 hlb-1 M03B6.4 rpm-1 syd-1 syd-2 syg-2 unc-1 unc-5 unc-55 unc-6 unc-7 unc-9
